Organism: Mus musculus
Source: Gene Ontology annotations
Aspect: biological process
Evidence codes: TAS traceable author statement

Genes annotated directly (2):
- Ctnnb1 (catenin beta 1): involved in, TAS PMID:20299672
- Prok2 (prokineticin 2): involved in, TAS PMID:20299672

GO term: epicardium-derived cardiac vascular smooth muscle cell differentiation
The process in which a relatively unspecialized cell derived from the epicardium acquires specialized features of a cardiac vascular smooth muscle cell. A cardiac vascular smooth muscle cell covers the heart vasculature and lacks transverse striations in its constituent fibers.
Identifier: GO:0060983
Parent terms: is a cardiac vascular smooth muscle cell differentiation
